microRNA set: Slx1-Slx4 complex (GO:0033557)
Species: Mus musculus
Database: miEAA, GO Annotations indirect mature

microRNAs (15):
- mmu-miR-3085-3p
- mmu-miR-3064-5p
- mmu-miR-466m-3p
- mmu-miR-129-2-3p
- mmu-miR-466o-3p
- mmu-miR-466i-3p
- mmu-miR-28b
- mmu-miR-329-3p
- mmu-miR-28c
- mmu-miR-466f-3p
- mmu-miR-362-3p
- mmu-miR-129-1-3p
- mmu-miR-5133
- mmu-miR-1896
- mmu-miR-3470a
